Organism: Mus musculus
Source: MSigDB 2026.2.Mm, Mammalian Phenotype Ontology

Members (10):
- Ptk7 (PTK7 protein tyrosine kinase 7)
- Grxcr2 (glutaredoxin, cysteine rich 2)
- Pdzd7 (PDZ domain containing 7)
- Ush1g (USH1 protein network component sans)
- Cobl (cordon-bleu WH2 repeat)
- Osbpl2 (oxysterol binding protein-like 2)
- Pcdh15 (protocadherin 15)
- Cdh23 (cadherin related 23 (otocadherin))
- Celsr1 (cadherin, EGF LAG seven-pass G-type receptor 1)
- Myo6 (myosin VI)

Gene set: MP_ABNORMAL_OUTER_HAIR_CELL_KINOCILIUM_MORPHOLOGY
any structural anomaly of the nonmotile primary cilium that is found at the apical surface of outer hair cells
Exact source: MP:0011062
